GO term: negative regulation of growth hormone receptor signaling pathway
Species: Canis lupus familiaris
Database: Gene Ontology annotations
Description: Any process that decreases the rate, frequency or extent of the growth hormone receptor signaling pathway. The growth hormone receptor signaling pathway is the series of molecular signals generated as a consequence of growth hormone receptor binding to its physiological ligand.
Identifier: GO:0060400
Synonyms: negative regulation of growth hormone receptor signalling pathway
Parent terms: is a negative regulation of signal transduction; is a regulation of growth hormone receptor signaling pathway
Regulates: negatively regulates growth hormone receptor signaling pathway
Aspect: biological process
Evidence codes: IEA electronic annotation

Genes annotated directly: involved in, IEA (4):
- A0A8I3S365
- GDF15 (growth differentiation factor 15)
- LEPROT (leptin receptor overlapping transcript)
- LEPROTL1 (leptin receptor overlapping transcript like 1)
